# NFIC (nuclear factor I C)

Organism: Homo sapiens
Source: ChEA3 tissue library, colon
Content: genes co-expressed with the factor in samples of this tissue

Co-expressed genes (300):
PTPN23 EHD2 MAP4 CASKIN2 NFIX FGFR1 PDLIM7 SKI NUMBL ATN1 RUSC2 PLBD2 TGFB1I1 SSC5D MTCL2 LIMS2 LDOC1 CAV1 XYLT2 PIP5K1C NME4 MXRA7 LTBP3 MAMLD1 PDE4A
TUBB6 PALM2AKAP2 FLNC RIPOR1 CAVIN3 TSHZ3 MTSS2 WWTR1 CLIP3 PRKD1 TSPAN4 RECK SH3GL1 SLC29A1 SELENOM DNAAF9 CAP2 TRIM8 MRGPRF CALD1 MXRA8 ARHGEF17 ZBTB4 SMTN SRM
ABCC1 TMEM184B TIMP2 PCDHGA12 SYDE1 HTRA1 HCFC1 PLXNB3 GNAS PEA15 SORBS3 LAYN ZNF512B AHDC1 CNRIP1 COPZ2 FOXJ2 EVC ASAP1 SETD1A ANKRD52 SCARA3 KIRREL1 RBPMS SDC3
SCAF4 HEG1 FKBP7 LAMC1 SCAMP3 FRMD4A FBXL7 DLC1 CNTNAP1 MLLT1 AC108463.2 PALLD MARCHF4 NRSN2 GNB3 TNS2 RAI14 CDC42EP1 RAB3IL1 JCAD ZEB1 NACC2 PPRC1 ELK3 ATP2B4
OSMR A4GALT RBPMS2 SSH1 RTL8C PXN CLMP C8orf88 SRPX PDGFC CERCAM RPAP1 TPM2 BOK PTGS1 QKI PCDHGB2 KLHL5 SRCAP ZNF618 COLGALT1 UBAP2L CALHM5 ZFP28 PITPNB
ANXA5 MOXD1 SLC9B2 SLC38A12 WWC2 TMEM109 PARVA ARHGAP24 BMERB1 CYB5R3 FERMT2 NCDN NID2 ZNF777 RPRD2 FBLN5 MAP3K6 SH3PXD2B NID1 DCHS1 GATAD2B ADAM33 FRMD6 PCDHGB5 PRR12
PXDC1 GPX8 ENOX1 SPEG B3GALNT1 SOX12 PXDN RGS4 IRF2BPL PCDHGA11 CRIM1 ATXN2L CDR2L DMPK IRAG1 PIEZO1 SGCE CACNA1H ERC1 PIAS3 UNK DKK3 CAVIN1 MAP4K4 LAMA4
SHC1 CACNA2D1 IGHMBP2 DENND2B FXYD6 NUAK1 FHL1 BCL9L CTIF RAI1 FGF7 FN1 ZC3H13 FBN1 TMEM25 MRAS JAM3 LTBP2 KANK2 MRPL4 SUFU PDGFRB DDR2 AKT3 MSRB3
CFL2 FGF2 EML1 PLOD1 FOXF1 PSME3 RBFOX2 SH2D5 ACVR1 ABLIM3 TLN1 CAV2 ARHGAP31 TEAD2 MPDZ ZBTB47 SEC31A MFGE8 RTL8B COL6A2 GLIS2 SEMA4C CD81 SGSH PRELP
MAP1A ITGA5 POM121C CIZ1 SRF RDX TPGS2 NTM C2CD2 PCDHGB7 PLPP7 NINL MCC SLC41A1 ROR2 TOR1A POLR2A PRRC2A SORBS2 STK32B COL6A1 SP2 CHERP SPART ZNF469
DIP2C ANTXR1 LZTS2 TEK TSPYL5 ADGRA2 ZHX3 ENTREP3 ZNF804A MARVELD1 CCN2 REXO2 SASH1 RBMS1 SMNDC1 EP400 KATNAL1 SETD7 MFAP4 SHISA4 SIX5 IGFBP4 DLGAP4 GALNT18 NCOR2
DAB2 ANKRD11 PLCD4 SULF1 PKD2 DRP2 KAZN ZNF532 SAMD4A HMCN1 STX2 TNFSF12 MED24 EVC2 SOCS2 SLC12A4 ABL1 SIK3 NDST1 OLFML2A TCF7L1 ITGB1P1 CCDC80 CTF1 PCDHGA2
